# PMC9638763-main.nxml--Up-regulated Gene

Organism: Homo sapiens
Source: Enrichr library Rummagene signatures
Set type: gene sets mined from supplementary tables of open-access papers
Resource: https://rummagene.com/

Labelled up (36):
- HBG1 (hemoglobin subunit gamma 1)
- AKR1C2 (aldo-keto reductase family 1 member C2)
- LRIG1 (leucine rich repeats and immunoglobulin like domains 1)
- SYTL5 (synaptotagmin like 5)
- HBE1 (hemoglobin subunit epsilon 1)
- AKR1C3 (aldo-keto reductase family 1 member C3)
- DHRS2 (dehydrogenase/reductase 2)
- NTS (neurotensin)
- ABCC2 (ATP binding cassette subfamily C member 2)
- OTC (ornithine transcarbamylase)
- FABP1 (fatty acid binding protein 1)
- PYHIN1 (pyrin and HIN domain family member 1)
- NPSR1 (neuropeptide S receptor 1)
- FCGBP (Fc gamma binding protein)
- ABCB1 (ATP binding cassette subfamily B member 1)
- MNDA (myeloid cell nuclear differentiation antigen)
- SOHLH2 (spermatogenesis and oogenesis specific basic helix-loop-helix 2)
- AKR1B15 (aldo-keto reductase family 1 member B15)
- CCDC169-SOHLH2 (CCDC169-SOHLH2 readthrough)
- AKR1C4 (aldo-keto reductase family 1 member C4)
- COL4A5 (collagen type IV alpha 5 chain)
- CD68 (CD68 molecule)
- PEG10 (paternally expressed 10)
- AKR1B1 (aldo-keto reductase family 1 member B)
- AKR1C1 (aldo-keto reductase family 1 member C1)
- FST (follistatin)
- MYO1A (myosin IA)
- ITGB7 (integrin subunit beta 7)
- AKR1B10 (aldo-keto reductase family 1 member B10)
- ANXA10 (annexin A10)
- HBG2 (hemoglobin subunit gamma 2)
- RBP1 (retinol binding protein 1)
- CADPS (calcium dependent secretion activator)
- TUBAL3 (tubulin alpha like 3)
- DQX1 (DEAQ-box RNA dependent ATPase 1)
- AGMO (alkylglycerol monooxygenase)

Study: PMC9638763
